# colonic disease

Organism: Xenopus laevis
Source: Alliance of Genome Resources disease annotations
Further genes annotated only to more specific terms: 712
Evidence codes: IEA electronic annotation

A intestinal disease located in the colon.

Associated genes (61):
- abce1.L (ATP binding cassette subfamily E member 1 L homeolog): marker via orthology, IEA based on ABCE1 (Hsa)
- abce1.S (ATP binding cassette subfamily E member 1 S homeolog): marker via orthology, IEA based on ABCE1 (Hsa)
- alb.L (albumin L homeolog): marker via orthology, IEA based on ALB (Hsa)
- alb.S (albumin S homeolog): marker via orthology, IEA based on ALB (Hsa)
- braf.L (B-Raf proto-oncogene, serine/threonine kinase L homeolog): implicated via orthology, IEA based on BRAF (Hsa)
- braf.S (B-Raf proto-oncogene, serine/threonine kinase S homeolog): implicated via orthology, IEA based on BRAF (Hsa)
- ca12.L (carbonic anhydrase XII L homeolog): marker via orthology, IEA based on CA12 (Hsa)
- ehmt2.L (euchromatic histone-lysine N-methyltransferase 2 L homeolog): implicated via orthology, IEA based on EHMT2 (Hsa)
- ercc1.L (excision repair cross-complementation group 1 L homeolog): implicated via orthology, IEA based on ERCC1 (Hsa)
- f7.S (coagulation factor 7 (serum prothrombin conversion accelerator) S homeolog): marker via orthology, IEA based on F7 (Hsa)
- fos.L (FBJ murine osteosarcoma viral oncogene homolog L homeolog): implicated via orthology, IEA based on FOS (Hsa)
- fos.S (FBJ murine osteosarcoma viral oncogene homolog S homeolog): implicated via orthology, IEA based on FOS (Hsa)
- ghr.L (growth hormone receptor L homeolog): implicated via orthology, IEA based on GHR (Hsa)
- ghr.S (growth hormone receptor S homeolog): implicated via orthology, IEA based on GHR (Hsa)
- gsk3b.L (glycogen synthase kinase 3 beta L homeolog): marker via orthology, IEA based on GSK3B (Hsa) | implicated via orthology, IEA based on GSK3B (Hsa)
- gsk3b.S (glycogen synthase kinase 3 beta S homeolog): implicated via orthology, IEA based on GSK3B (Hsa) | marker via orthology, IEA based on GSK3B (Hsa)
- gstm1.S (glutathione S-transferase mu 1 S homeolog): implicated via orthology, IEA based on GSTM1 (Hsa)
- hdac2.L (histone deacetylase 2 L homeolog): implicated via orthology, IEA based on HDAC2 (Hsa)
- hdac2.S (histone deacetylase 2 S homeolog): implicated via orthology, IEA based on HDAC2 (Hsa)
- hif1a.L (hypoxia inducible factor 1 subunit alpha L homeolog): implicated via orthology, IEA based on HIF1A (Hsa)
- hif1a.S (hypoxia inducible factor 1 subunit alpha S homeolog): implicated via orthology, IEA based on HIF1A (Hsa)
- hnrnpa1.L (heterogeneous nuclear ribonucleoprotein A1 L homeolog): marker via orthology, IEA based on HNRNPA1 (Hsa)
- hnrnpa1.S (heterogeneous nuclear ribonucleoprotein A1 S homeolog): marker via orthology, IEA based on HNRNPA1 (Hsa)
- hnrnph1.L (heterogeneous nuclear ribonucleoprotein H1 L homeolog): marker via orthology, IEA based on HNRNPH1 (Hsa)
- hnrnph1.S (heterogeneous nuclear ribonucleoprotein H1 S homeolog): marker via orthology, IEA based on HNRNPH1 (Hsa)
- kdm4b.L (lysine (K)-specific demethylase 4B L homeolog): marker via orthology, IEA based on KDM4B (Hsa)
- kdm5b.L (lysine demethylase 5B L homeolog): implicated via orthology, IEA based on KDM5B (Hsa)
- kdm5b.S (lysine demethylase 5B S homeolog): implicated via orthology, IEA based on KDM5B (Hsa)
- krasl.L (KRAS proto-oncogene, GTPase like L homeolog): implicated via orthology, IEA based on KRAS (Hsa)
- krasl.S (KRAS proto-oncogene, GTPase like S homeolog): implicated via orthology, IEA based on KRAS (Hsa)
- mapk1.L (mitogen-activated protein kinase 1 L homeolog): marker via orthology, IEA based on MAPK1 (Hsa)
- mapk1.S (mitogen-activated protein kinase 1 S homeolog): marker via orthology, IEA based on MAPK1 (Hsa)
- mapk8.L (mitogen-activated protein kinase 8 L homeolog): marker via orthology, IEA based on MAPK8 (Hsa)
- mapk8.S (mitogen-activated protein kinase 8 S homeolog): marker via orthology, IEA based on MAPK8 (Hsa)
- mbd4.L (methyl-CpG binding domain 4, DNA glycosylase L homeolog): implicated via orthology, IEA based on MBD4 (Hsa) | marker via orthology, IEA based on MBD4 (Hsa)
- met.L (MET proto-oncogene, receptor tyrosine kinase L homeolog): marker via orthology, IEA based on MET (Hsa)
- met.S (MET proto-oncogene, receptor tyrosine kinase S homeolog): marker via orthology, IEA based on MET (Hsa)
- mmp1.L (matrix metallopeptidase 1 L homeolog): implicated via orthology, IEA based on MMP1 (Hsa)
- mmp1.S (matrix metallopeptidase 1 S homeolog): implicated via orthology, IEA based on MMP1 (Hsa)
- mmp3.L (matrix metallopeptidase 3 L homeolog): implicated via orthology, IEA based on MMP3 (Hsa)
- mre11.L (MRE11 homolog, double strand break repair nuclease L homeolog): implicated via orthology, IEA based on MRE11 (Hsa)
- nap1l1.L (nucleosome assembly protein 1 like 1 L homeolog): marker via orthology, IEA based on NAP1L1 (Hsa)
- nap1l1.S (nucleosome assembly protein 1 like 1 S homeolog): marker via orthology, IEA based on NAP1L1 (Hsa)
- pik3r3.L (phosphoinositide-3-kinase regulatory subunit 3 L homeolog): marker via orthology, IEA based on PIK3R3 (Hsa)
- pik3r3.S (phosphoinositide-3-kinase regulatory subunit 3 S homeolog): marker via orthology, IEA based on PIK3R3 (Hsa)
- pms2.L (PMS1 homolog 2, mismatch repair system component L homeolog): implicated via orthology, IEA based on PMS2 (Hsa)
- pold1.L (polymerase (DNA directed), delta 1, catalytic subunit L homeolog): implicated via orthology, IEA based on POLD1 (Hsa)
- pole.L (polymerase (DNA directed), epsilon, catalytic subunit L homeolog): implicated via orthology, IEA based on POLE (Hsa)
- ppp1r9b.L (protein phosphatase 1 regulatory subunit 9B L homeolog): marker via orthology, IEA based on PPP1R9B (Hsa)
- ppp1r9b.S (protein phosphatase 1 regulatory subunit 9B S homeolog): marker via orthology, IEA based on PPP1R9B (Hsa)
- runx3.L (RUNX family transcription factor 3 L homeolog): implicated via orthology, IEA based on RUNX3 (Hsa)
- runx3.S (RUNX family transcription factor 3 S homeolog): implicated via orthology, IEA based on RUNX3 (Hsa)
- snrpf.L (small nuclear ribonucleoprotein polypeptide F L homeolog): marker via orthology, IEA based on SNRPF (Hsa)
- snrpf.S (small nuclear ribonucleoprotein polypeptide F S homeolog): marker via orthology, IEA based on SNRPF (Hsa)
- sod2.L (superoxide dismutase 2 L homeolog): implicated via orthology, IEA based on SOD2 (Hsa)
- sod2.S (superoxide dismutase 2 S homeolog): implicated via orthology, IEA based on SOD2 (Hsa)
- spint1.L (serine peptidase inhibitor, Kunitz type 1 L homeolog): marker via orthology, IEA based on SPINT1 (Hsa)
- spint1.S (serine peptidase inhibitor, Kunitz type 1 S homeolog): marker via orthology, IEA based on SPINT1 (Hsa)
- sult1a1.S (sulfotransferase family 1A member 1 S homeolog): implicated via orthology, IEA based on SULT1A1 (Hsa)
- tgfb2.L (transforming growth factor beta 2 L homeolog): implicated via orthology, IEA based on TGFB2 (Hsa)
- tgfb2.S (transforming growth factor beta 2 S homeolog): implicated via orthology, IEA based on TGFB2 (Hsa)

Identifier: DOID:5353
Synonyms: colon disorder; colonic diseases
Parent terms: is a intestinal disease
Child terms with annotated genes: colitis (88); intestinal pseudo-obstruction (15); megacolon (34); functional colonic disease (8); Colorectal Neoplasms (629)
